GOLGA3 (Homo sapiens): relations recorded in curated interaction databases

GOLGA3 interacts with ACBD3 (IntAct) [PMID 17711851]; ACE2 (BioGRID) [PMID 34709727]; ADRM1 (BioGRID) [PMID 35831314]; AHCYL1 (BioGRID) [PMID 35831314]; AKAP1 (BioGRID) [PMID 34079125]; ANAPC2 (BioGRID) [PMID 34079125]; ANKHD1 (BioGRID) [PMID 35831314]; ANLN (BioGRID) [PMID 31586073]; ANPEP (BioGRID) [PMID 34709727]; ARL1 (BioGRID) [PMID 35844135]; ARL10 (BioGRID) [PMID 35844135]; ATG16L1 (BioGRID) [PMID 37689310]; ATXN7 (IntAct/BioGRID) [PMID 21078624]; B3GAT1 (BioGRID) [PMID 34079125]; BET1 (IntAct/BioGRID) [PMID 29568061]; BFSP1 (BioGRID) [PMID 33961781]; BZW1 (BioGRID) [PMID 35831314]; CASP2 (HPRD) [PMID 10791974]; CASP3 (HPRD) [PMID 10791974]; CASP7 (HPRD) [PMID 10791974]; CASP8 (IntAct) [PMID 34591642]; CAV1 (BioGRID) [PMID 34079125]; CCDC6 (BioGRID) [PMID 35384245]; CDH1 (BioGRID) [PMID 25468996]; CENPU (IntAct/BioGRID) [PMID 26496610].
GOLGA3 interacts with CEP250 (BioGRID) [PMID 23443559]; CEP63 (IntAct) [PMID 35709258]; CFTR (IntAct) [PMID 36012204]; CHD4 (BioGRID) [PMID 35831314]; CIAO1 (BioGRID) [PMID 23891004, 37689310]; CNTROB (IntAct/BioGRID) [PMID 26496610]; COPS3 (BioGRID) [PMID 35831314]; COX14 (IntAct/BioGRID) [PMID 29568061]; CUL7 (BioGRID) [PMID 31343991]; CXADR (BioGRID) [PMID 34079125]; DCPS (BioGRID) [PMID 29478914]; DERL1 (BioGRID) [PMID 34079125]; DEUP1 (IntAct/BioGRID) [PMID 26186194, 28514442, 33961781]; DIABLO (BioGRID) [PMID 32877691]; DIRAS3 (BioGRID) [PMID 34079125]; DISC1 (IntAct) [PMID 31413325]; DNAJA1 (BioGRID) [PMID 35831314]; DNAJC1 (BioGRID) [PMID 33957083]; DNAJC25 (BioGRID) [PMID 33957083]; DNAJC5 (BioGRID) [PMID 33957083]; DPP4 (BioGRID) [PMID 34709727]; EBAG9 (BioGRID) [PMID 34079125]; ELAVL1 (BioGRID) [PMID 19322201]; ELOVL5 (BioGRID) [PMID 34079125]; EMD (BioGRID) [PMID 34079125].
GOLGA3 interacts with EML4 (BioGRID) [PMID 35831314]; EPHA2 (IntAct/BioGRID) [PMID 35384245]; ERGIC2 (BioGRID) [PMID 34079125]; ESR2 (IntAct) [PMID 21182203]; EXD2 (BioGRID) [PMID 32877691]; EZR (BioGRID) [PMID 34079125]; FBXW8 (BioGRID) [PMID 31343991]; FGFR1 (IntAct/BioGRID) [PMID 35384245]; FGFR2 (IntAct/BioGRID) [PMID 28514442, 33961781]; FGFR3 (IntAct/BioGRID) [PMID 34591642, 35384245]; FKBP8 (BioGRID) [PMID 32877691]; FNBP1 (BioGRID) [PMID 35831314]; FOXO1 (BioGRID) [PMID 36964488]; FUOM (IntAct/BioGRID) [PMID 28514442]; FURIN (BioGRID) [PMID 34709727]; FXR1 (IntAct/BioGRID) [PMID 21653829]; GBF1 (BioGRID) [PMID 31519766]; GJA1 (BioGRID) [PMID 34079125]; GJD3 (BioGRID) [PMID 34079125]; GNS (BioGRID) [PMID 35831314]; GOLGA1 (BioGRID) [PMID 34079125]; GOLGA2 (IntAct/BioGRID) [PMID 29568061, 34079125]; GOLGA4 (BioGRID) [PMID 35831314]; GOLGA7 (BioGRID/HPRD) [PMID 14522980]; GOPC (IntAct/BioGRID/HPRD) [PMID 15951434, 28514442, 33961781].
GOLGA3 interacts with GORASP1 (BioGRID) [PMID 34079125]; GPS1 (BioGRID) [PMID 35831314]; GSK3A (BioGRID) [PMID 36779422]; GSK3B (BioGRID) [PMID 36779422]; HAPSTR1 (BioGRID) [PMID 35776542]; HDAC1 (BioGRID) [PMID 34709266, 35831314]; HNRNPC (BioGRID) [PMID 35831314]; HSD17B11 (BioGRID) [PMID 34079125]; HSD3B7 (BioGRID) [PMID 34079125]; HSPA9 (BioGRID) [PMID 35831314]; HSPH1 (BioGRID) [PMID 35831314]; IFITM1 (BioGRID) [PMID 34709727]; IFITM3 (BioGRID) [PMID 34709727]; IKBKG (IntAct) [PMID 14743216]; INSYN1 (BioGRID) [PMID 33961781]; JUNB (BioGRID) [PMID 35831314]; KCNJ1 (HPRD) [PMID 16543716]; KCNK3 (IntAct) [PMID 36012204]; KDM1A (BioGRID) [PMID 34709266]; KIF3B (BioGRID) [PMID 35831314]; KRT27 (BioGRID) [PMID 33961781]; KRT37 (BioGRID) [PMID 33961781]; KRT8 (BioGRID) [PMID 34079125]; KXD1 (BioGRID) [PMID 33961781]; LAMP1 (IntAct/BioGRID) [PMID 29568061, 34079125].
GOLGA3 interacts with LAMP2 (BioGRID) [PMID 34079125]; LAMP3 (BioGRID) [PMID 34079125]; LAMTOR1 (BioGRID) [PMID 34079125]; LCK (BioGRID) [PMID 34079125]; LGR4 (BioGRID) [PMID 24639526]; LRRC36 (IntAct/BioGRID) [PMID 28514442]; LRRC59 (BioGRID) [PMID 34079125]; LTK (IntAct/BioGRID) [PMID 35384245]; MARCHF5 (BioGRID) [PMID 32877691]; MARCKS (BioGRID) [PMID 34079125]; MFN2 (BioGRID) [PMID 32877691]; MGST3 (IntAct/BioGRID) [PMID 29568061]; MTA1 (BioGRID) [PMID 35831314]; MTA2 (BioGRID) [PMID 35831314]; MTCH1 (BioGRID) [PMID 32877691]; MTCH2 (BioGRID) [PMID 32877691]; MTNAP1 (BioGRID) [PMID 32877691]; MYH10 (BioGRID) [PMID 35831314]; MYH9 (BioGRID) [PMID 35831314]; NCAPD2 (BioGRID) [PMID 35831314]; NCAPG (BioGRID) [PMID 35831314]; NDC80 (BioGRID) [PMID 34079125]; NPM1 (BioGRID) [PMID 23402259]; NRP1 (BioGRID) [PMID 34709727]; NSD2 (BioGRID) [PMID 24923560].
GOLGA3 interacts with NTRK1 (BioGRID) [PMID 25921289]; NUP155 (BioGRID) [PMID 34079125]; OBSL1 (BioGRID) [PMID 31343991]; OCIAD1 (BioGRID) [PMID 32877691]; OCLN (BioGRID) [PMID 34079125]; OLIG2 (IntAct) [PMID 35914814]; PCM1 (BioGRID) [PMID 35384245]; PDGFRB (IntAct/BioGRID) [PMID 35384245]; PDHA1 (IntAct/BioGRID) [PMID 29128334]; PER2 (BioGRID) [PMID 33961781]; PFN1 (BioGRID) [PMID 34079125]; PHF21A (BioGRID) [PMID 34709266]; PLGRKT (IntAct/BioGRID) [PMID 29568061]; PPP1R12A (BioGRID) [PMID 35831314]; PPP6R3 (BioGRID) [PMID 35831314]; PRMT1 (BioGRID) [PMID 34728620]; PSMD1 (BioGRID) [PMID 35831314]; PSMD14 (BioGRID) [PMID 30745168]; PTPN1 (BioGRID) [PMID 32877691]; PTPN11 (IntAct) [PMID 35384245]; PTRH2 (BioGRID) [PMID 29568061]; PXMP2 (BioGRID) [PMID 34079125]; RAB11A (BioGRID) [PMID 34079125]; RAB2A (BioGRID) [PMID 34079125]; RAB35 (BioGRID) [PMID 34079125].
GOLGA3 interacts with RAB3B (BioGRID) [PMID 34079125]; RAB4A (BioGRID) [PMID 34079125]; RAB5A (BioGRID) [PMID 34079125]; RAB5C (BioGRID) [PMID 34079125]; RAB7A (BioGRID) [PMID 34432599]; RAB9A (BioGRID) [PMID 34079125]; RABL6 (BioGRID) [PMID 35831314]; RARA (BioGRID) [PMID 23402259]; RBBP4 (BioGRID) [PMID 35831314]; RCOR1 (BioGRID) [PMID 35831314]; REEP5 (BioGRID) [PMID 34079125]; RET (IntAct/BioGRID) [PMID 35384245]; RETREG2 (IntAct/BioGRID) [PMID 26496610]; RHOA (BioGRID) [PMID 31871319]; RHOQ (BioGRID) [PMID 31871319]; RHOT2 (BioGRID) [PMID 32877691]; RND2 (BioGRID) [PMID 31871319]; RNF31 (IntAct/BioGRID) [PMID 27545878, 30561431]; RO60 (BioGRID) [PMID 35831314]; RPN2 (BioGRID) [PMID 34079125]; RPS3 (IntAct/BioGRID) [PMID 30021884]; RTRAF (IntAct) [PMID 24608264]; RUVBL1 (BioGRID) [PMID 35831314]; S100A2 (BioGRID) [PMID 33961781]; SAR1A (BioGRID) [PMID 35844135].
GOLGA3 interacts with SAR1B (BioGRID) [PMID 35844135]; SEC61B (BioGRID) [PMID 34079125]; SEC62 (BioGRID) [PMID 34079125]; SLC25A46 (BioGRID) [PMID 32877691]; SMARCA5 (BioGRID) [PMID 35831314]; SMARCC1 (BioGRID) [PMID 35831314]; SMC2 (BioGRID) [PMID 35831314]; SMC4 (BioGRID) [PMID 35831314]; SMURF1 (BioGRID) [PMID 23184937]; SORT1 (IntAct/BioGRID) [PMID 26496610]; SPAG9 (BioGRID) [PMID 35831314]; SPATA6L (IntAct/BioGRID) [PMID 26186194, 28514442]; SRR (BioGRID) [PMID 16714286]; SSR1 (BioGRID) [PMID 34079125]; STAU1 (BioGRID) [PMID 23125841]; STRN3 (BioGRID) [PMID 35831314]; STX4 (BioGRID) [PMID 34079125]; STX6 (BioGRID) [PMID 34079125]; STX7 (BioGRID) [PMID 34079125]; SWSAP1 (IntAct) [PMID 31665741]; SYCE1 (BioGRID) [PMID 33961781]; SYNC (IntAct/BioGRID) [PMID 28514442, 33961781]; SYNCRIP (IntAct/BioGRID) [PMID 26496610]; TAF10 (BioGRID) [PMID 17643375]; TAF6 (BioGRID) [PMID 35831314].
GOLGA3 interacts with TBK1 (BioGRID) [PMID 29395067]; TGM2 (BioGRID) [PMID 35831314]; TGOLN2 (IntAct/BioGRID) [PMID 29568061]; TIPARP (BioGRID) [PMID 35439318]; TMA16 (IntAct/BioGRID) [PMID 28514442]; TMEM216 (IntAct/BioGRID) [PMID 26638075]; TMPO (BioGRID) [PMID 34079125]; TMPRSS11B (BioGRID) [PMID 34709727]; TMPRSS2 (BioGRID) [PMID 34709727]; TMT1A (BioGRID) [PMID 34079125]; TOMM20 (IntAct/BioGRID) [PMID 29568061]; TOMM22 (IntAct/BioGRID) [PMID 29568061]; TPM1 (BioGRID) [PMID 26186194]; TRAF1 (BioGRID) [PMID 25996949]; TRAF2 (IntAct/BioGRID) [PMID 20562859]; TRIM25 (BioGRID) [PMID 29117863]; TRIM67 (BioGRID) [PMID 36215168]; TSNAX (IntAct/BioGRID/HPRD) [PMID 12036294, 26186194, 26496610, 28514442, 33961781]; TUBA1B (BioGRID) [PMID 35831314]; U2AF2 (BioGRID) [PMID 35831314]; UBE3A (BioGRID) [PMID 16051665]; UFL1 (BioGRID) [PMID 32807901]; USP15 (BioGRID) [PMID 35831314]; VCP (BioGRID) [PMID 29540532]; VIRMA (BioGRID) [PMID 29507755].
GOLGA3 interacts with WASHC3 (IntAct/BioGRID) [PMID 28514442]; WDHD1 (BioGRID) [PMID 35831314]; WDR5 (BioGRID) [PMID 35831314]; WHAMMP3 (BioGRID) [PMID 33961781]; YWHAE (BioGRID) [PMID 23472066]; ZFPL1 (BioGRID) [PMID 34079125]; ZSCAN1 (IntAct/BioGRID) [PMID 26186194, 28514442].